# H3K27ac_CD14-positive monocyte_hg19_1 (part 3 of 4)

Organism: Homo sapiens
Source: Harmonizome dataset ENCODE Histone Modification Site Profiles
Set type: histone modification site profile
Association: gene-histone modification site profile associations by modification of histone near gene in cell line
Measurement: histone DNA-binding by ChIP-seq

Genes, continued:
MRPL28, MRPL3, MRPL34, MRPL35, MRPL37, MRPL38, MRPL39, MRPL4, MRPL41, MRPL42, MRPL43, MRPL45, MRPL45P2, MRPL46, MRPL47, MRPL48, MRPL49, MRPL50, MRPL52, MRPL53, MRPL54, MRPL57, MRPL58, MRPL9, MRPS10,
MRPS11, MRPS12, MRPS14, MRPS17, MRPS18A, MRPS2, MRPS21, MRPS22, MRPS23, MRPS24, MRPS25, MRPS26, MRPS27, MRPS28, MRPS30, MRPS31, MRPS33, MRPS34, MRPS35, MRPS5, MRPS6, MRPS9, MRS2, MRTFA, MRTFB,
MS4A4A, MS4A6E, MSANTD2, MSANTD3, MSANTD4, MSC, MSH2, MSH3, MSH6, MSI2, MSL1, MSMO1, MSRA, MSRB2, MSRB3, MST1, MST1P2, MSTO1, MSTO2P, MT1E, MT1F, MT1X, MT2A, MTA1, MTA3,
MTBP, MTCH2, MTCL2, MTCP1, MTERF1, MTERF2, MTFMT, MTFP1, MTFR1, MTFR1L, MTFR2, MTG1, MTG2, MTHFD1, MTHFD1L, MTHFD2, MTHFD2L, MTHFR, MTHFSD, MTIF3, MTMR10, MTMR11, MTMR12, MTMR14, MTMR2,
MTMR4, MTMR8, MTMR9, MTNAP1, MTO1, MTOR, MTPAP, MTR, MTRES1, MTREX, MTRF1, MTRF1L, MTRR, MTSS1, MTTP, MTURN, MTVR2, MTX1, MTX2, MTX3, MUC1, MUL1, MUM1, MUTYH, MVB12A,
MVB12B, MVD, MVK, MVP, MX1, MXD1, MXD4, MYBBP1A, MYBL1, MYBPC2, MYBPHL, MYCL, MYDGF, MYG1, MYH15, MYH7B, MYL12B, MYL6B, MYLIP, MYLK-AS1, MYNN, MYO10, MYO15B, MYO19, MYO1C,
MYO1E, MYO5A, MYO9A, MYO9B, MYOF, MYORG, MYPOP, MYSM1, MZF1, MZT1, MZT2A, MZT2B, N4BP2, N4BP2L2-IT2, NAA10, NAA15, NAA16, NAA25, NAA30, NAA35, NAA38, NAA40, NAA60, NAAA, NAB1,
NAB2, NABP1, NABP2, NACC1, NACC2, NADK2, NADSYN1, NAE1, NAGLU, NAGPA, NAIF1, NANOG, NANP, NANS, NAP1L1, NAPA, NAPEPLD, NAPG, NAPRT, NAPSB, NARF, NARS1, NARS2, NASP, NAT10,
NAT8B, NAV3, NAXD, NAXE, NBAS, NBEAL1, NBPF1, NBPF15, NBR1, NBR2, NCAPH, NCAPH2, NCBP1, NCBP2, NCBP3, NCDN, NCEH1, NCF4, NCK2, NCKAP1L, NCKIPSD, NCLN, NCOA2, NCOA3, NCOA5,
NCOA6, NCOA7, NCOR1, NCOR2, NCR3LG1, NDC1, NDEL1, NDFIP1, NDOR1, NDUFA1, NDUFA10, NDUFA11, NDUFA12, NDUFA13, NDUFA3, NDUFA5, NDUFA6, NDUFA7, NDUFA8, NDUFA9, NDUFAB1, NDUFAF1, NDUFAF2, NDUFAF4, NDUFAF5,
NDUFAF7, NDUFAF8, NDUFB1, NDUFB10, NDUFB3, NDUFB4, NDUFB5, NDUFB6, NDUFB7, NDUFB8, NDUFB9, NDUFC1, NDUFC2, NDUFC2-KCTD14, NDUFS1, NDUFS4, NDUFS5, NDUFS7, NDUFV1, NDUFV3, NECAB3, NECAP1, NECTIN1, NECTIN2, NECTIN4,
NEDD1, NEDD4, NEDD4L, NEDD8, NEDD8-MDP1, NEDD9, NEGR1, NEIL2, NEK1, NEK11, NEK2, NEK3, NEK4, NEK5, NEK8, NELFA, NELFB, NELFCD, NEMF, NEMP1, NEMP2, NET1, NETO2, NEU1, NEU3,
NEURL2, NEURL4, NF1, NF2, NFAM1, NFAT5, NFATC2IP, NFE2L3, NFIA, NFIC, NFIL3, NFKB2, NFKBIA, NFKBIB, NFKBIE, NFKBIL1, NFKBIZ, NFRKB, NFS1, NFU1, NFXL1, NFYA, NFYB, NGDN, NGLY1,
NGRN, NHEJ1, NHERF1, NHLRC1, NHLRC2, NHLRC3, NHLRC4, NHP2, NHSL1-AS1, NIBAN1, NIBAN2, NIBAN3, NICN1, NICOL1, NID1, NIF3L1, NIFK, NIM1K, NINJ2, NIP7, NIPA1, NIPA2, NIPAL2, NIPAL3, NIPBL,
NIPSNAP1, NIPSNAP2, NIPSNAP3A, NIPSNAP3B, NISCH, NIT1, NIT2, NKAP, NKAPD1, NKAPL, NKAPP1, NKG7, NKIRAS1, NKIRAS2, NKRF, NLE1, NLGN3, NLK, NLN, NLRC4, NLRP1, NLRP12, NLRX1, NMD3, NME1,
NME1-NME2, NME2, NME3, NME6, NME7, NME8, NMI, NMNAT1, NMNAT3, NMRAL1, NMRAL2P, NMT1, NOB1, NOC2L, NOC3L, NOC4L, NOL10, NOL11, NOL12, NOL3, NOL4L, NOL7, NOL8, NOL9, NOLC1,
NOM1, NONO, NOP10, NOP14, NOP2, NOP53, NOP56, NOP58, NOP9, NOPCHAP1, NOSIP, NOTCH1, NOTCH2, NOTCH2NLA, NOXA1, NPAT, NPC1, NPC1L1, NPC2, NPEPL1, NPEPPS, NPFF, NPHP1, NPHP3, NPHP3-ACAD11,
NPHP3-AS1, NPHP4, NPL, NPLOC4, NPM1, NPM3, NPPA-AS1, NPRL3, NQO1, NQO2, NR1D2, NR1H2, NR1H3, NR1I2, NR2C1, NR2C2, NR2C2AP, NR2F6, NR3C1, NR3C2, NR4A1, NR4A2, NR4A3, NR6A1, NRADDP,
NRAS, NRBP1, NRDC, NRDE2, NRF1, NRG4, NRGN, NRIP3, NRN1L, NRSN2, NRXN2, NSA2, NSD1, NSD2, NSD3, NSDHL, NSL1, NSMAF, NSMCE1, NSMCE3, NSMCE4A, NSMF, NSRP1, NSUN2, NSUN5,
NSUN6, NSUN7, NT5C, NT5C2, NT5C3A, NT5DC1, NT5DC3, NTAN1, NTAQ1, NTHL1, NTMT1, NTPCR, NTSR1, NUB1, NUBP1, NUBP2, NUBPL, NUCB1, NUCB2, NUCKS1, NUCLEOLIN, NUDC, NUDCD1, NUDCD3, NUDT12,
NUDT13, NUDT15, NUDT16L1, NUDT16L2P, NUDT17, NUDT18, NUDT19, NUDT2, NUDT21, NUDT22, NUDT3, NUDT4, NUDT4B, NUDT5, NUDT6, NUDT7, NUDT8, NUDT9, NUF2, NUFIP1, NUMA1, NUMB, NUMBL, NUP107, NUP133,
NUP153, NUP155, NUP160, NUP188, NUP205, NUP214, NUP35, NUP37, NUP42, NUP58, NUP62, NUP85, NUP88, NUP98, NUPR1, NUS1, NUSAP1, NVL, NXF1, NXPE3, NXT1, NXT2, OAF, OARD1, OAS1,
OAS3, OASL, OAT, OAZ3, OBI1, OCEL1, OCRL, ODAD3, ODAD4, ODC1, ODF2, ODF2L, ODR4, OFD1, OGDH, OGFOD1, OGFOD3, OGFR, OGG1, OIP5, OLA1, OLIG1, OLMALINC, OLR1, OMA1,
OPA1, OPA3, OPLAH, OPN3, OPRL1, OPTN, OR10J1, OR10J3, OR2AK2, OR2T1, OR2T34, OR4D1, OR52N2, OR6P1, OR7C2, OR8G2P, ORAI1, ORAI3, ORC1, ORC2, ORC3, ORC4, ORC5, ORMDL1, ORMDL2,
ORMDL3, OS9, OSBPL1A, OSBPL2, OSBPL3, OSBPL5, OSBPL7, OSBPL8, OSBPL9, OSCAR, OSCP1, OSER1, OSGEPL1, OSGIN1, OSGIN2, OSR2, OST4, OSTC, OSTM1, OTUB1, OTUB2, OTUD3, OTUD4, OTUD5, OTUD6B,
OTULIN, OVCA2, OXCT1, OXER1, OXLD1, OXNAD1, OXR1, OXSM, OXSR1, P2RX1, P2RX6, P2RX7, P2RY1, P2RY10, P2RY11, P2RY12, P2RY14, P2RY8, P3H1, P4HA1, P4HB, P4HTM, PA2G4, PA2G4P4, PAAF1,
PABIR2, PABIR3, PABPC1, PABPC1L, PACC1, PACRG, PACRGL, PACS1, PACS2, PACSIN2, PADI2, PADI4, PAF1, PAFAH1B1, PAFAH1B2, PAFAH1B3, PAFAH2, PAICS, PAIP1, PAIP2, PAIP2B, PAK1, PAK1IP1, PAK4, PALB2,
PALM2AKAP2, PALS1, PAM, PAN3, PAN3-AS1, PANK1, PANK3, PANK4, PANX1, PAOX, PAPOLA, PAPOLG, PAPSS1, PAPSS2, PAQR3, PAQR4, PAQR7, PAQR8, PARD6A, PARK7, PARN, PARP1, PARP10, PARP11, PARP12,
PARP14, PARP15, PARP16, PARP2, PARP3, PARP6, PARP9, PARPBP, PARS2, PARVG, PASK, PATL1, PATZ1, PAXBP1-AS1, PAXX, PBDC1, PBLD, PBX3, PC, PCBD1, PCBP2, PCCA, PCCB, PCDH12, PCDH9,
PCED1A, PCED1B, PCGF3, PCGF5, PCGF6, PCID2, PCIF1, PCK2, PCMT1, PCMTD1, PCMTD2, PCNA, PCNA-AS1, PCNP, PCNX2, PCNX4, PCOTH, PCSK5, PCTP, PCYOX1, PCYOX1L, PCYT1A, PDAP1, PDCD11, PDCD1LG2,
PDCD4, PDCD5, PDCD6, PDCD7, PDCL, PDCL3, PDE12, PDE3B, PDE4A, PDE4B, PDE4DIP, PDE6D, PDE7A, PDE7B, PDE8A, PDF, PDGFC, PDHA1, PDHX, PDIA3, PDIA4, PDIK1L, PDK1, PDK2, PDK3,
PDK4, PDLIM2, PDLIM5, PDP1, PDPK1, PDPR, PDRG1, PDSS1, PDSS2, PDXDC1, PDXDC2P-NPIPB14P, PDXP, PDZD7, PEA15, PEAK1, PEAK3, PECR, PEF1, PELI1, PELI2, PELI3, PELO, PELP1, PEMT, PEPD,
PER2, PES1, PET100, PET117, PEX1, PEX10, PEX11A, PEX11B, PEX11G, PEX12, PEX13, PEX14, PEX16, PEX19, PEX2, PEX26, PEX3, PEX39, PEX5, PEX6, PEX7, PFAS, PFDN1, PFDN2, PFDN4,
PFKFB2, PFKFB3, PFKM, PFKP, PFN4, PGA3, PGA5, PGAM1, PGAM5, PGAP1, PGAP2, PGAP3, PGAP6, PGBD2, PGBD4, PGD, PGGT1B, PGLS, PGM1, PGM2L1, PGP, PGPEP1, PGRMC1, PHACTR4, PHAF1,
PHAX, PHB1, PHB2, PHC1, PHC3, PHETA1, PHETA2, PHF10, PHF11, PHF12, PHF13, PHF14, PHF2, PHF20, PHF20L1, PHF23, PHF5A, PHF6, PHF7, PHF8, PHKA2, PHKB, PHKG2, PHLDA1, PHLDB1,
PHLDB3, PHLPP1, PHOSPHO1, PHOSPHO2, PHOSPHO2-KLHL23, PHPT1, PHRF1, PHTF1, PHYH, PHYKPL, PI4K2A, PI4K2B, PI4KA, PI4KB, PIAS1, PIAS2, PIAS3, PIAS4, PIBF1, PICK1, PID1, PIDD1, PIERCE1, PIF1, PIGA,
PIGB, PIGC, PIGF, PIGG, PIGH, PIGK, PIGL, PIGM, PIGN, PIGO, PIGP, PIGQ, PIGS, PIGT, PIGU, PIGW, PIGX, PIGY, PIGZ, PIH1D1, PIH1D2, PIK3C3, PIK3CA, PIK3CD-AS1, PIK3IP1,
PIK3R2, PIK3R3, PIK3R5, PIK3R6, PIKFYVE, PILRA, PILRB, PIM2, PIMREG, PIN1, PIN4, PINK1, PINX1, PIP4K2A, PIP4K2B, PIP4K2C, PIP5K1A, PIP5K1B, PIP5K1C, PIPOX, PITHD1, PITPNA, PITPNB, PITPNC1, PITPNM1,
PITRM1, PJA1, PJA2, PJVK, PKD1, PKD2, PKD2L2, PKIA, PKIB, PKIG, PKMYT1, PKN1, PKN2, PKNOX1, PKP4, PLA1A, PLA2G12A, PLA2G15, PLA2G4A, PLA2G4B, PLA2G4C, PLA2G6, PLA2G7, PLAA, PLAAT3,
PLAAT4, PLAC1, PLAG1, PLAGL1, PLAU, PLAUR, PLBD2, PLCB1, PLCB2, PLCB3, PLCD3, PLCG1, PLCG2, PLCXD1, PLCXD2, PLD1, PLD2, PLD3, PLD4, PLEC, PLEKHA1, PLEKHA3, PLEKHA8, PLEKHA8P1, PLEKHB2,
PLEKHH3, PLEKHM1P1, PLEKHM2, PLEKHM3, PLEKHN1, PLGRKT, PLIN2, PLIN3, PLK1, PLK2, PLK3, PLK4, PLOD1, PLOD3, PLP2, PLPBP, PLPP1, PLPP5, PLPP6, PLPP7, PLPPR2, PLRG1, PLS1, PLSCR3, PLTP,
PLXDC2, PLXNA2, PLXNC1, PM20D2, PMAIP1, PMEL, PMFBP1, PML, PMM1, PMM2, PMPCA, PMPCB, PMS1, PMS2, PMS2P1, PMS2P2, PMS2P3, PMS2P4, PMS2P5, PNISR, PNKP, PNN, PNPLA1, PNPLA2, PNPLA4,
PNPLA6, PNPLA7, PNPO, PNPT1, PNRC2, POC1A, POC1B, POC1B-GALNT4, POC5, PODNL1, POFUT2, POFUT3, POFUT4, POGLUT1, POGLUT3, POGZ, POLA1, POLA2, POLB, POLD1, POLD2, POLD3, POLD4, POLDIP2, POLE2,
POLE3, POLE4, POLG2, POLI, POLK, POLL, POLQ, POLR1A, POLR1B, POLR1E, POLR1F, POLR1G, POLR1H, POLR2A, POLR2B, POLR2D, POLR2E, POLR2F, POLR2G, POLR2H, POLR2I, POLR2J, POLR2J3, POLR2J4, POLR2K,
POLR2L, POLR3A, POLR3B, POLR3C, POLR3D, POLR3E, POLR3F, POLR3G, POLR3GL, POLR3H, POLR3K, POLRMT, POM121, POM121C, POMP, POMT1, POMT2, POMZP3, PON2, POP1, POP4, POP5, POP7, POPDC2, POR,
POU2F1, POU2F2, POU6F1, PPA1, PPAN, PPAN-P2RY11, PPARA, PPARD, PPARG, PPAT, PPBPP2, PPCDC, PPCS, PPDPF, PPEF1, PPEF2, PPFIA1, PPFIA3, PPFIBP1, PPFIBP2, PPHLN1, PPIA, PPIAL4G, PPIB, PPID,
PPIE, PPIEL, PPIG, PPIH, PPIL1, PPIL2, PPIL3, PPIL4, PPIL6, PPM1D, PPM1F, PPM1G, PPM1H, PPM1K, PPM1L, PPM1M, PPME1, PPOX, PPP1CA, PPP1CB, PPP1R12A, PPP1R12B, PPP1R12C, PPP1R13L, PPP1R15B,
PPP1R16B, PPP1R17, PPP1R2, PPP1R27, PPP1R37, PPP1R3B, PPP1R3D, PPP1R3E, PPP1R3F, PPP1R3G, PPP1R42, PPP1R7, PPP1R8, PPP1R9B, PPP2CA, PPP2CB, PPP2R1A, PPP2R1B, PPP2R2D, PPP2R3B, PPP2R3C, PPP2R5B, PPP2R5C, PPP2R5D, PPP3CA,
PPP3CA-DT, PPP3CB, PPP3CC, PPP4R1, PPP4R1L, PPP4R3B, PPP5C, PPP6C, PPP6R2, PPP6R3, PPRC1, PPTC7, PQBP1, PRADC1, PRAF2, PRC1, PRCC, PRDM1, PRDM10-DT, PRDM15, PRDM2, PRDM4, PRDM5, PRDM7, PRDM8,
PRDX1, PRDX3, PRDX4, PRDX5, PRDX6, PREB, PRECSIT, PRELID1, PRELID2, PRELID3B, PREP, PREPL, PRH1-PRR4, PRICKLE4, PRIM1, PRIM2, PRIMPOL, PRKAA1, PRKAB1, PRKAB2, PRKACA, PRKAG2, PRKAR1A, PRKAR1B, PRKAR2A,
PRKCA, PRKCB, PRKCE, PRKCH, PRKCI, PRKCQ, PRKCSH, PRKD2, PRKD3, PRKDC, PRKN, PRKRA, PRKRIP1, PRKX, PRL, PRLR, PRMT1, PRMT2, PRMT2IP, PRMT3, PRMT5, PRMT6, PRMT7, PRMT9, PRND,
PRNP, PRO0611, PROC, PROCA1, PRORP, PRORSD1P, PROS1, PROSER1, PROSER2, PROSER3, PROX2, PRPF18, PRPF19, PRPF3, PRPF31, PRPF38A, PRPF38B, PRPF39, PRPF40A, PRPF40B, PRPF6, PRPF8, PRPS1, PRPSAP1, PRPSAP2,
PRR11, PRR12, PRR13, PRR14, PRR14L, PRR16, PRR19, PRR5L, PRR7, PRRC1, PRRC2B, PRRG1, PRRG2, PRRG4, PRSS27, PRSS36, PRSS8, PRXL2A, PRXL2B, PRXL2C, PSAP, PSCA, PSEN1, PSEN2, PSIP1,
PSKH1, PSMA1, PSMA3, PSMA3-AS1, PSMA5, PSMB1, PSMB2, PSMB3, PSMB5, PSMB6, PSMB7, PSMB8, PSMC1, PSMC3IP, PSMC4, PSMC5, PSMC6, PSMD1, PSMD10, PSMD11, PSMD12, PSMD13, PSMD14, PSMD2, PSMD3,
PSMD4, PSMD5, PSMD8, PSMD9, PSME3, PSME3IP1, PSME4, PSMG1, PSMG2, PSMG3, PSMG4, PSPC1, PSPH, PSRC1, PSTK, PSTPIP2, PTAR1, PTBP1, PTBP2, PTCD1, PTCD2, PTCD3, PTDSS2, PTER, PTGER2,
PTGER4, PTGES2, PTGES3, PTGIR, PTGR2, PTGR3, PTGS1, PTGS2, PTK2, PTK6, PTMA, PTOV1, PTP4A1, PTPA, PTPDC1, PTPN11, PTPN13, PTPN18, PTPN23, PTPN4, PTPN6, PTPN7, PTPN9, PTPRE, PTPRM,
PTRH1, PTRHD1, PTTG1, PTTG3P, PTX3, PTX4, PUDP, PUM1, PUM3, PURA, PURB, PURG, PUS1, PUS10, PUS3, PUS7, PUSL1, PVR, PVT1, PWP1, PWP2, PWWP2A, PWWP2B, PXMP4, PXT1,
PXYLP1, PYCARD, PYCR2, PYCR3, PYDC1, PYGB, PYHIN1, PYROXD1, PYROXD2, QARS, QDPR, QKI, QNG1, QPCT, QPCTL, QPRT, QRFP, QRICH1, QRSL1, QSER1, QTGAL, QTMAN, QTRT1, QTRT2, R3HCC1,
R3HCC1L, R3HDM1, R3HDM4, RAB11A, RAB11B, RAB11FIP1, RAB11FIP2, RAB11FIP3, RAB11FIP5, RAB17, RAB1A, RAB1B, RAB20, RAB21, RAB22A, RAB23, RAB24, RAB28, RAB29, RAB2B, RAB30, RAB33A, RAB34, RAB35, RAB38,
RAB39A, RAB39B, RAB3A, RAB3D, RAB3GAP1, RAB3GAP2, RAB3IP, RAB43, RAB4A, RAB4B, RAB4B-EGLN2, RAB5A, RAB5B, RAB5C, RAB5IF, RAB6A, RAB8A, RABAC1, RABEP1, RABEP2, RABEPK, RABGAP1, RABGAP1L, RABGEF1, RABIF,
RABL2A, RABL3, RABL6, RACGAP1, RACK1, RAD1, RAD17, RAD18, RAD23A, RAD23B, RAD50, RAD51, RAD51AP1, RAD51C, RAD51D, RAD51L3-RFFL, RAD52, RAD54B, RAD54L, RAD9A, RAD9B, RAE1, RAET1E, RAI1, RALA,
RALBP1, RALGAPA1, RALGAPA2, RALGAPB, RALGDS, RALGPS2, RAMAC, RAN, RANBP10, RANBP2, RANBP3, RANBP6, RANBP9, RANGAP1, RANGRF, RAP1GDS1, RAP2A, RAP2B, RAPGEF6, RAPH1, RARS1, RARS2, RASA1, RASA2, RASA4CP,
RASAL3, RASD1, RASGEF1B, RASGRP2, RASGRP4, RASL11A, RASSF7, RAVER1, RAVER2, RBAK, RBAK-RBAKDN, RBBP4, RBBP5, RBBP7, RBBP8, RBBP9, RBCK1, RBIS, RBL1, RBL2, RBM17, RBM19, RBM23, RBM25, RBM27,
RBM28, RBM3, RBM34, RBM39, RBM4, RBM42, RBM45, RBM48, RBM4B, RBM5, RBM5-AS1, RBM6, RBM7, RBM8A, RBMS1, RBMS2, RBMX, RBMX2, RBMXL1, RBP7, RBPJ, RBX1, RC3H2, RCAN1, RCAN3,
RCAN3AS, RCBTB1, RCC1L, RCCD1, RCE1, RCHY1, RCL1, RCN1, RCN2, RCOR1, RCOR3, RDH11, RDH12, RDH14, RDX, RECK, RECQL, RECQL4, RECQL5, REEP3, REEP4, RELA, RELB, RELCH, RELL1,
REM1, RENBP, REPIN1, REPS1, REPS2, RER1, RERE, RESF1, REST, RETN, RETREG1, RETREG2, RETREG3, RETSAT, REV1, REV3L, REX1BD, REXO1, REXO2, REXO4, RFC1, RFC2, RFC4, RFC5, RFESD,
RFFL, RFK, RFLNB, RFNG, RFT1, RFTN1, RFWD3, RFX1, RFX2, RFX3, RFX7, RFX8, RFXANK, RFXAP, RGCC, RGL2, RGMB, RGP1, RGS10, RGS14, RGS19, RGS2, RGS5, RGS9BP, RHBDD1,
RHBDD2, RHEBL1, RHEX, RHNO1, RHOA, RHOB, RHOBTB3, RHOT1, RHOT2, RHPN1, RHPN1-AS1, RIBC1, RIBC2, RIC8A, RIC8B, RIDA, RIF1, RILP, RIMKLB, RIMOC1, RIMS3, RIN1, RIN2, RIN3, RING1,
RINL, RINT1, RIOK1, RIOK2, RIOK3, RIOX1, RIOX2, RIPK2, RIPK3, RIPOR1, RIT1, RITA1, RLF, RLIG1, RLIM, RMC1, RMDN1, RMDN3, RMI1, RMND5A, RMND5B, RMP64, RMRP, RNASE2, RNASE2CP,
RNASE3, RNASE4, RNASEH1, RNASEH2A, RNASEH2C, RNASEK, RNASEK-C17orf49, RNASEL, RNASET2, RND1, RNF103, RNF103-CHMP3, RNF11, RNF111, RNF113A, RNF114, RNF115, RNF121, RNF123, RNF125, RNF126, RNF126P1, RNF135, RNF138P1, RNF139,
RNF141, RNF145, RNF149, RNF169, RNF170, RNF181, RNF185, RNF187, RNF19A, RNF19B, RNF2, RNF20, RNF213, RNF216, RNF216P1, RNF217-AS1, RNF24, RNF25, RNF26, RNF32, RNF32-DT, RNF34, RNF40, RNF41, RNF6,
RNF7, RNF8, RNFT1, RNFT2, RNGTT, RNLS, RNMT, RNPC3, RNPEP, RNPS1, RNU11, RNU4ATAC, RNY5, RO60, ROCK1P1, ROCK2, ROM1, ROMO1, ROPN1L, RP9P, RPA1, RPAIN, RPAP1, RPAP2, RPE65,
RPF1, RPF2, RPGR, RPGRIP1L, RPH3AL, RPIA, RPL10, RPL10A, RPL11, RPL12, RPL13, RPL13A, RPL13AP5, RPL14, RPL15, RPL18, RPL18A, RPL19, RPL22, RPL22L1, RPL23, RPL23A, RPL23AP53, RPL23AP7, RPL24,
RPL26, RPL26L1, RPL27, RPL27A, RPL28, RPL29, RPL30, RPL32, RPL32P3, RPL34, RPL35, RPL35A, RPL36, RPL36A, RPL36A-HNRNPH2, RPL36AL, RPL37A, RPL38, RPL39, RPL4, RPL41, RPL5, RPL6, RPL7L1, RPL9,
RPLP0, RPLP1, RPLP2, RPN1, RPN2, RPP14, RPP25L, RPP30, RPP38, RPP38-DT, RPP40, RPPH1, RPRD1A, RPRD1B, RPRD2, RPS10, RPS10-NUDT3, RPS11, RPS12, RPS13, RPS14, RPS15, RPS15AP10, RPS19, RPS2,
RPS20, RPS21, RPS23, RPS24, RPS25, RPS26, RPS27, RPS27A, RPS27L, RPS28, RPS29, RPS2P32, RPS3, RPS4X, RPS5, RPS6, RPS6KA1, RPS6KA3, RPS6KA4, RPS6KA5, RPS6KB1, RPS6KB2, RPS6KC1, RPS7, RPSA,
RPTOR, RPUSD1, RPUSD2, RPUSD3, RPUSD4, RRAGA, RRAGB, RRAGC, RRAGD, RRAS, RRBP1, RRM2, RRN3, RRN3P1, RRN3P2, RRN3P3, RRP1, RRP12, RRP15, RRP36, RRP7A, RRP7BP, RRP9, RRS1, RSAD1,
RSAD2, RSBN1, RSF1, RSKR, RSPH14, RSPH3, RSPRY1, RSRC1, RSRC2, RSRP1, RSU1, RTCA, RTEL1, RTEL1-TNFRSF6B, RTF1, RTL10, RTL3, RTL6, RTL8A, RTL8C, RTN1, RTN4IP1, RTP4, RTRAF, RTTN,
RUBCN, RUBCNL, RUFY1, RUFY2, RUFY3, RUFY4, RUMY1, RUMY2, RUNDC1, RUNX3, RUSC1-AS1, RUSF1, RUVBL2, RWDD1, RWDD2B, RWDD3, RWDD4, RXFP4, RXYLT1, RYBP, RYK, S100A11, S100A13, S100A2, S100A5,
S100B, S100P, S100PBP, S1PR2, S1PR3, S1PR4, SAA1, SAA2, SAA2-SAA4, SAC3D1, SACM1L, SAE1, SAFB, SAFB2, SAMD1, SAMD10, SAMD12, SAMD12-AS1, SAMD13, SAMD8, SAMD9, SAMM50, SAMSN1, SAMTOR, SANBR,
SAP130, SAP18, SAP30BP, SAP30L, SAPCD2, SAR1A, SAR1B, SARAF, SARNP, SARS1, SARS2, SART1, SASH1, SASH3, SASS6, SAT2, SAV1, SAXO2, SAYSD1, SBDS, SBDSP1, SBF1, SBNO2, SC5D, SCAF1,
SCAF4, SCAMP1, SCAMP3, SCAMP4, SCAND1, SCAND2P, SCAP, SCARB1, SCARB2, SCARF1, SCARNA13, SCARNA15, SCARNA16, SCARNA17, SCARNA18, SCARNA2, SCARNA22, SCARNA27, SCCPDH, SCFD1, SCFD2, SCLT1, SCLY, SCMH1, SCML1,
SCML4, SCN11A, SCNM1, SCNN1A, SCOC, SCP2, SCRN2, SCRN3, SCYL1, SCYL2, SCYL3, SDAD1, SDC4, SDCBP, SDCBP2, SDCCAG8, SDE2, SDF2, SDF2L1, SDF4, SDHA, SDHAF1, SDHAF2, SDHAF3, SDHAF4,
SDHAP1, SDHAP2, SDHB, SDHC, SDHD, SDR9C7, SDS, SDSL, SEC11A, SEC11C, SEC13, SEC14L1, SEC22A, SEC22C, SEC23A, SEC24A, SEC24B, SEC24B-AS1, SEC24C, SEC31A, SEC61A2, SEC61B, SEC61G, SEC63, SECISBP2L,
SECTM1, SEH1L, SELENBP1, SELENOH, SELENOI, SELENOK, SELENOM, SELENON, SELENOO, SELENOP, SELENOS, SELENOW, SEM1, SEMA3A, SEMA3C, SEMA4C, SEMA6B, SEMA7A, SENP1, SENP2, SENP5, SENP7, SEPHS1, SEPHS2, SEPSECS,
SEPTIN10, SEPTIN11, SEPTIN2, SEPTIN7, SEPTIN7P2, SEPTIN7P9, SERAC1, SERBP1, SERF2, SERGEF, SERINC1, SERP1, SERPINB12, SERPINB13, SERPINB6, SERPINB8, SERPINB9, SERPINF1, SERPINH1, SERTAD1, SERTAD3, SESN1, SESN2, SESN3, SESTD1,
SETBP1, SETD1A, SETD3, SETD4, SETD6, SETD7, SETDB1, SETMAR, SEZ6L, SF3A1, SF3A2, SF3A3, SF3B2, SF3B3, SF3B4, SF3B5, SFI1, SFMBT1, SFR1, SFSWAP, SFT2D1, SFT2D3, SFTPB, SFTPD, SFXN1,
SFXN2, SFXN3, SFXN4, SFXN5, SGK3, SGMS1, SGO1, SGO2, SGPL1, SGPP1, SGSH, SGSM2, SGTA, SGTB, SH2B1, SH2B2, SH2D3A, SH3BGR, SH3BP1, SH3GL1, SH3RF1, SH3TC1, SH3TC2, SHARPIN, SHB,
SHBG, SHCBP1, SHF, SHFL, SHLD1, SHLD2, SHMT1, SHMT2, SHOC2, SHPK, SHPRH, SHQ1, SHROOM1, SHTN1, SIAH1, SIDT1, SIDT2, SIGIRR, SIGLEC10, SIGLEC12, SIGLEC14, SIGLEC16, SIGLEC17P, SIGLEC5, SIGLEC6,
SIGLEC7, SIGLEC9, SIGMAR1, SIK1, SIK2, SIKE1, SIL1, SIN3B, SINHCAF, SIPA1L3, SIRAL1, SIRAL2, SIRPB1, SIRPD, SIRT1, SIRT2, SIRT3, SIRT4, SIRT5, SIRT6, SIT1, SIVA1, SKA1, SKA2, SKA3,
SKAP2, SKI, SKIC8, SKIDA1, SKIL, SLA2, SLAIN1, SLAMF1, SLAMF6, SLAMF7, SLAMF8, SLAMF9, SLC10A3, SLC10A7, SLC11A1, SLC11A2, SLC12A2, SLC12A4, SLC12A7, SLC12A9, SLC13A5, SLC15A2, SLC15A3, SLC16A1, SLC16A13,
SLC16A3, SLC16A5, SLC16A6, SLC17A5, SLC17A9, SLC18B1, SLC19A2, SLC1A4, SLC20A1, SLC20A2, SLC22A16, SLC22A5, SLC23A1, SLC23A2, SLC23A3, SLC25A1, SLC25A12, SLC25A13, SLC25A14, SLC25A16, SLC25A17, SLC25A20, SLC25A22, SLC25A23, SLC25A25,
SLC25A28, SLC25A29, SLC25A30, SLC25A32, SLC25A33, SLC25A35, SLC25A36, SLC25A37, SLC25A38, SLC25A39, SLC25A42, SLC25A43, SLC25A44, SLC25A45, SLC25A46, SLC25A47, SLC25A5, SLC25A5-AS1, SLC25A51, SLC25A53, SLC25A6, SLC26A11, SLC26A2, SLC26A6, SLC27A3,
SLC27A4, SLC28A3, SLC29A1, SLC29A2, SLC29A3, SLC2A11, SLC2A12, SLC2A13, SLC2A3, SLC2A4RG, SLC2A5, SLC2A6, SLC30A1, SLC30A5, SLC30A6, SLC30A7, SLC30A9, SLC31A1, SLC33A2, SLC35A1, SLC35A2, SLC35A3, SLC35B1, SLC35B2, SLC35B3,
SLC35B4, SLC35D1, SLC35D4, SLC35E1, SLC35E2A, SLC35E2B, SLC35E3, SLC35E4, SLC35F2, SLC35F5, SLC35F6, SLC35G1, SLC37A2, SLC37A3, SLC37A4, SLC38A1, SLC38A10, SLC38A12, SLC38A6, SLC38A7, SLC38A9, SLC39A1, SLC39A10, SLC39A11, SLC39A3,
SLC39A8, SLC39A9, SLC3A2, SLC41A1, SLC43A1, SLC43A2, SLC44A1, SLC44A2, SLC45A4, SLC46A3, SLC49A3, SLC49A4, SLC4A1AP, SLC4A2, SLC50A1, SLC52A2, SLC5A3, SLC5A6, SLC60A2, SLC61A1, SLC66A1, SLC66A2, SLC66A3, SLC67A1, SLC67A2
